Organism: Homo sapiens
Source: MSigDB 2026.2.Hs, Human Phenotype Ontology

Members (5):
DST, DVL1, NXN, PI4KA, ROR2

Set: HP_ABSENT_UVULA
Absent uvula. Lack of the uvula. [PMID:19125428]
Exact source: HP:0010292
